Trachea
Homo sapiens, Enrichr library Human Gene Atlas

Set type: genes expressed above or below average in a tissue or tissue sample
Resource: http://biogps.org/downloads/

Genes (72):
SERPINB3, FAM3D, DMRT2, ACAN, COL10A1, ZBTB9, SLC6A17, ANKK1, MUC4, ODAM, SLPI, SLC36A2, AQP3, LTF, BPIFA1, MATN1, EHF, PAK3, UPK1B, APIP, SLC12A2, PIP, MROH8, WFDC2, MUC5AC,
PPP1R3C, ADGRF1, DHRS9, HGSNAT, TSPAN1, CRISP3, MUC16, ARHGAP10, PRB1, CYP4X1, LYZ, AGR2, CYTL1, XBP1, C7orf33, ZNF687, DMBT1, IQCJ, LPO, RNASE4, MUC6, PIGR, ECRG4, SFRP2, HS3ST1,
ELAPOR1, COL2A1, BPIFB1, TRAPPC11, SP6, CBR3, PRB3, PRR4, C6orf58, PRB4, LOC92689, MUC5B, CHST9, TCN1, CHAD, ATP12A, RSPH1, ALDH3A1, ZNF703, BPIFB2, YTHDF3, TIFA
